Relations of Homo sapiens ARMT1 in curated interaction databases, through Pathway Commons

ARMT1 interacts with ADSS2 (BioGRID) [PMID 26344197]; AGR2 (BioGRID) [PMID 30575818]; AKR7A2 (BioGRID) [PMID 35831314]; APIP (BioGRID) [PMID 26344197]; ARF6 (IntAct) [PMID 17353931]; ATIC (BioGRID) [PMID 26344197]; ATP6V1H (BioGRID) [PMID 26344197]; CASP3 (BioGRID) [PMID 26344197]; CENPJ (IntAct/BioGRID) [PMID 26638075]; CWC15 (BioGRID) [PMID 33961781]; DERA (BioGRID) [PMID 26344197]; EDDM3A (BioGRID) [PMID 33961781]; FAM118B (BioGRID) [PMID 33961781]; FAM153B (IntAct/BioGRID) [PMID 28514442]; FAM153CP (BioGRID) [PMID 33961781]; FBXO32 (BioGRID) [PMID 33462405]; FGB (IntAct/BioGRID) [PMID 28514442, 33961781]; FOXA1 (BioGRID) [PMID 27926873]; G6PD (BioGRID) [PMID 26344197]; GP1BB (BioGRID) [PMID 33961781]; GSTK1 (IntAct) [PMID 17353931]; HNF4A (BIND) [PMID 14988562]; HSPB1 (IntAct/BioGRID) [PMID 25277244]; IKBKE (IntAct) [PMID 17353931]; LRRK2 (IntAct) [PMID 31046837].
ARMT1 interacts with MAGEA6 (IntAct) [PMID 17353931]; NAPRT (BioGRID) [PMID 26344197]; NAXE (BioGRID) [PMID 26344197]; NFKBIA (IntAct/BioGRID) [PMID 26186194, 28514442, 33961781]; NKD2 (IntAct/BioGRID) [PMID 26186194, 28514442, 33961781]; NR3C1 (BioGRID) [PMID 31182584]; ONECUT1 (BIND) [PMID 14988562]; PLEKHA4 (BioGRID) [PMID 31091453]; POMP (IntAct/BioGRID) [PMID 23414517]; PPP3CA (IntAct/BioGRID) [PMID 26344197, 27880917, 32296183]; PPP3CB (IntAct/BioGRID) [PMID 27880917]; PPP3CC (BioGRID) [PMID 26344197]; PRKN (BioGRID) [PMID 35256949, 35509820]; PTAFR (BioGRID) [PMID 33961781]; PYGB (BioGRID) [PMID 26344197]; RCAN1 (IntAct/BioGRID) [PMID 28514442, 33961781]; RCAN2 (IntAct/BioGRID) [PMID 26186194, 28514442, 33961781]; RCAN3 (IntAct/BioGRID) [PMID 26186194, 28514442, 33961781]; RWDD2B (IntAct/BioGRID) [PMID 26186194, 28514442, 33961781]; SAP18 (IntAct/BioGRID) [PMID 17353931]; SEC31A (BioGRID) [PMID 26344197]; SERBP1 (BioGRID) [PMID 33961781]; SERPINB8 (BioGRID) [PMID 26344197]; SNCA (BioGRID) [PMID 36634849]; SNRNP27 (IntAct/BioGRID) [PMID 28514442, 33961781].
ARMT1 interacts with SUV39H1 (BioGRID) [PMID 33961781]; TIPARP (BioGRID) [PMID 35439318]; TRIM67 (BioGRID) [PMID 36215168]; UCHL5 (BioGRID) [PMID 26344197]; UGT1A3 (BioGRID) [PMID 33961781]; UPB1 (BioGRID) [PMID 26344197]; WIF1 (BioGRID) [PMID 33961781].